microRNA set: regulation of lymphocyte differentiation (GO:0045619)
Species: Mus musculus
Database: miEAA, GO Annotations indirect mature

microRNAs (4):
mmu-miR-377-3p mmu-miR-24-3p mmu-miR-466q mmu-miR-224-5p
